determination of ventral identity
Bos taurus, Gene Ontology annotations

The regionalization process that results in the determination of the identity of part of an organism or organ where those parts are of the type that occur in the ventral region. Identity is considered to be the aggregate of characteristics by which a structure is recognized.

Identifier: GO:0048264
Synonyms: determination of abaxial identity
Parent terms: is a dorsal/ventral pattern formation; part of determination of dorsal/ventral asymmetry
Aspect: biological process
Evidence codes: IBA biological aspect of ancestor

Genes annotated directly (1):
- AIDA (axin interactor, dorsalization associated): involved in, IBA
